Organism: Rattus norvegicus
Source: Rat Genome Database disease ontology annotations
Evidence codes: ISO sequence orthology

Genes annotated directly (2):
- Mpo: ISO from CTD; ISO from OMIM; ISO from ClinVar PMID:15108282
- Calr (calreticulin): ISO PMID:27013444

Disease: Myeloperoxidase Deficiency
Identifier: DOID:9002575
Synonyms: MPOD; MPO deficiency
Parent terms: is a inherited metabolic disorder
